Organism: Rattus norvegicus
Source: Gene Ontology annotations
Aspect: biological process
Evidence codes: IDA direct assay; IEA electronic annotation; IMP mutant phenotype; ISO sequence orthology; ISS sequence or structural similarity

Genes annotated directly (5):
- Dscam (DS cell adhesion molecule): involved in, ISS; ISO
- Shtn1 (shootin 1): involved in, IDA PMID:23453953
- Tubb3 (tubulin, beta 3 class III): involved in, ISS; IEA; ISO
- Unc5a (unc-5 netrin receptor A): involved in, IMP PMID:19755150; IEA
- Unc5c (unc-5 netrin receptor C): involved in, IEA; ISO

Genes annotated directly: involved in, ISO (4):
Tubb6 Tubb5 Tubb4b Tubb4a

Genes annotated directly: involved in, IEA (4):
Unc5cl, Unc5b, Dcc, Unc5d

GO term: netrin-activated signaling pathway
The series of molecular signals initiated by the binding of a netrin protein to its receptor on the surface of the target cell, and ending with the regulation of a downstream cellular process, e.g. transcription. Netrins can act as chemoattractant signals for some cells and chemorepellent signals for others. Netrins also have roles outside of cell and axon guidance.
Identifier: GO:0038007
Synonyms: netrin signaling pathway; netrin-activated signal transduction pathway; netrin-activated signalling pathway; netrin-mediated signaling pathway
Parent terms: is a cell surface receptor signaling pathway
